Organism: Homo sapiens
Source: GTRD 20.06 (part 1 of 2)
Method: at least one ChIP-seq meta-cluster of the factor in the promoter, -1000 to +100 bp from the transcription start site

Bound genes (4414):
AACS, AADAT, AAR2, AARS1, ABCA5, ABCA7, ABCC6, ABCD3, ABCF3, ABHD12, ABHD14B, ABHD16B, ABHD17B, ABI2, ABI3BP, ABL2, ABLIM1, ABT1, ABTB2, AC004233.1, AC004233.2, AC004754.1, AC004837.2, AC004839.2, AC004943.3,
AC005280.1, AC005304.1, AC005614.1, AC007100.1, AC007250.1, AC007684.2, AC008543.3, AC008632.1, AC008663.3, AC008897.3, AC009032.1, AC009093.4, AC009107.1, AC009133.2, AC009271.1, AC009309.1, AC009478.1, AC009812.1, AC010198.1, AC010531.3, AC010632.1, AC010654.1, AC010776.3, AC010907.2, AC011374.1,
AC011445.2, AC011468.5, AC011481.1, AC011601.1, AC011939.2, AC012055.2, AC012065.1, AC012313.5, AC012313.9, AC012368.1, AC013451.2, AC015802.4, AC015845.2, AC015908.4, AC016257.1, AC016526.4, AC016722.3, AC016738.1, AC016831.1, AC017083.1, AC019080.5, AC019211.1, AC019254.1, AC020765.2, AC022164.1,
AC022509.4, AC022915.3, AC022916.1, AC022960.2, AC023310.4, AC024610.2, AC025280.2, AC026471.3, AC026785.3, AC026803.2, AC027451.1, AC027607.1, AC034102.3, AC040914.1, AC048341.2, AC051649.1, AC060765.1, AC063976.1, AC064807.3, AC064871.2, AC066613.1, AC068205.2, AC068389.2, AC073263.2, AC073283.2,
AC073641.1, AC073896.4, AC073957.1, AC074044.1, AC078852.2, AC079684.1, AC079907.1, AC080013.5, AC083806.3, AC083843.2, AC084211.1, AC084398.2, AC087276.1, AC087664.1, AC090023.2, AC090398.1, AC090607.5, AC090617.1, AC091045.1, AC091053.2, AC091212.1, AC091946.1, AC091965.1, AC092070.1, AC092807.3,
AC092944.1, AC093010.2, AC093157.2, AC097532.2, AC098479.1, AC098587.1, AC098614.1, AC098850.2, AC099567.1, AC100778.3, AC100791.2, AC100823.1, AC103691.2, AC103739.2, AC103808.3, AC104063.1, AC104187.1, AC106028.2, AC106037.3, AC106873.1, AC107241.1, AC107926.1, AC108516.1, AC110716.1, AC110769.2,
AC110921.1, AC113194.1, AC114546.2, AC117430.1, AC120053.1, AC121338.1, AC122138.1, AC124319.2, AC131235.3, AC134043.2, AC134349.1, AC134682.1, AC137630.3, AC140118.1, AC243571.2, AC245052.1, ACAD10, ACAD9, ACAT1, ACBD5, ACLY, ACMSD, ACOX3, ACP1, ACSL3,
ACTB, ACTC1, ACTG1, ACTL8, ACTMAP, ACTN4P1, ACTR10, ACTR3, ACY1, ACYP2, ADAM10, ADAM18, ADAM19, ADAM23, ADAM9, ADAMTS17, ADAMTS18, ADAMTS6, ADAP2, ADARB1, ADAT1, ADD1, ADD3, ADGRA3, ADGRB2,
ADGRF1, ADGRF5P1, ADGRG7, ADGRL4, ADH5, ADIPOR2, ADK, ADNP, ADPRM, ADPRS, ADRM1, ADSL, AEN, AF131215.2, AF186192.3, AFDN, AFF1, AFG2B, AFG3L2, AGAP2-AS1, AGBL3, AGO1, AHCY, AHRR, AIDAP2,
AIFM1, AJUBA, AK2, AK5, AK6, AKAP10, AKAP11, AKAP13, AKAP17A, AKAP19, AKAP3, AKAP6, AKAP7, AKAP9, AKNAD1, AKR1A1, AKR1B1, AL020997.2, AL023284.4, AL031709.1, AL033504.1, AL035427.1, AL049780.2, AL078605.1, AL096701.3,
AL117332.1, AL118556.1, AL132712.2, AL133304.2, AL136309.4, AL136376.1, AL136982.7, AL137244.1, AL137798.1, AL137802.2, AL137856.1, AL138831.2, AL138955.1, AL139099.4, AL139118.1, AL139254.1, AL139407.1, AL157400.5, AL158151.4, AL158152.2, AL158211.3, AL160291.1, AL161909.2, AL161937.1, AL162311.3,
AL353732.1, AL353803.4, AL356019.1, AL356488.2, AL356608.1, AL358790.1, AL358933.1, AL359555.1, AL359710.1, AL360012.1, AL365356.1, AL365436.2, AL391069.1, AL391095.3, AL391988.1, AL451049.1, AL512380.2, AL512506.1, AL589642.2, AL592494.1, AL604028.1, AL645608.8, AL683887.1, AL691403.2, ALDH18A1,
ALDH1A2, ALDH5A1, ALDH7A1, ALG1, ALG10, ALG10B, ALG13, ALG14, ALG8, ALKBH1, ALKBH2, ALKBH3, ALPK2, AMBRA1, AMD1, AMFR, AMN, AMPD3, ANAPC13, ANAPC15, ANGEL1, ANK2, ANKFY1, ANKHD1, ANKIB1,
ANKRA2, ANKRD13C, ANKRD18B, ANKRD34A, ANKRD40, ANKRD50, ANKRD53, ANKRD54, ANKRD55, ANKS3, ANO10, ANP32E, ANXA2, ANXA5, AOPEP, AOX1, AP000290.1, AP000356.1, AP000692.2, AP000753.1, AP000769.2, AP000892.1, AP001160.3, AP001432.1, AP001437.1,
AP001625.1, AP002856.3, AP005137.2, AP005262.2, AP005329.3, AP1AR, AP2A1, AP3D1, AP3S1, AP3S2, AP4B1-AS1, AP4S1, APAF1, APBA2, APBB2, APEX1, APEX2, APLP2, APOA5, APOBEC3C, APOBEC3D, APOH, APOLD1, APPL2, ARAP1,
ARB2A, AREL1, ARF4, ARF6, ARFGEF3, ARG2, ARHGAP18, ARHGAP19, ARHGAP21, ARHGAP29, ARHGAP32, ARHGAP5, ARHGEF11, ARHGEF12, ARHGEF3, ARHGEF38, ARHGEF39, ARHGEF7, ARID1A, ARID1B, ARID3B, ARID5B, ARIH1, ARL5A, ARL5B,
ARL6, ARMC1, ARMC10, ARMC2, ARMCX4, ARMCX5, ARMCX5-GPRASP2, ARPC2, ARPC4, ARPC4-TTLL3, ARPP19, ARPP21, ARRB2, ARRDC3, ASAH2B, ASAP1, ASCC1, ASCC3, ASH1L, ASPHD2, ASTE1, ASTN1, ASXL1, ASXL2, ATAD2,
ATAD5, ATE1, ATF1, ATF6, ATF6-DT, ATG12, ATG14, ATG16L1, ATG3, ATG4B, ATG5, ATN1, ATOSB, ATP13A3, ATP2C1, ATP5F1A, ATP5F1BP1, ATP5MC2, ATP5MC3, ATP5PO, ATP6V0D2, ATP6V0E1, ATP6V1G1P2, ATP6V1H, ATP8A1,
ATP8A2P2, ATP8B1, ATP9B, ATR, ATRN, AVIL, AZI2, AZIN1, AZIN2, B2M, B3GALT5, B3GNT5, B4GALT4, BACH2, BAG1, BAG3, BAIAP2, BAIAP2-DT, BAZ2A, BAZ2B, BBS1, BBX, BCAP29, BCKDHA, BCKDHB,
BCL2L12, BCO2, BCRP9, BCS1L, BDNF-AS, BECN1, BEND4, BEND6, BEST3, BET1, BHLHE40, BICRAL, BIN1, BIRC3, BIRC6, BIRC6-AS2, BIVM-ERCC5, BKGD, BLM, BLOC1S5, BLOC1S5-TXNDC5, BLTP1, BLVRBP1, BMAL2, BMERB1,
BMI1, BMP2K, BMPR1B, BMPR2, BMS1, BMS1P4, BMS1P4-AGAP5, BNC2, BNIP1, BNIP3L, BOD1L1, BPHL, BPIFC, BPNT2, BPTFP1, BRAF, BRAP, BRCA1, BRF2, BRINP2, BRK1, BRPF1, BRWD3, BSCL2, BTAF1,
BTBD7, BTBD8, BTD, BTG1, BTK, BUB1, BX284668.6, C10orf95-AS1, C11orf65, C11orf98, C12orf74, C14orf93, C17orf47, C17orf75, C18orf32, C19orf33, C19orf48P, C19orf81, C1D, C1GALT1, C1GALT1C1, C1GALT1C1L, C1orf105, C1orf52, C1orf74,
C1RL, C1RL-AS1, C2orf42, C2orf68, C2orf78, C2orf92, C3orf85, C4orf36, C5, C6, C6orf58, C8orf48, C8orf76, C9orf85, CA5BP1, CAAP1, CABIN1, CABLES1, CACNA2D4, CADPS, CALD1, CALM1, CAMK2D, CAMK2G, CAMKMT,
CAMSAP2, CAP1, CAPN14, CAPN2, CAPNS1P1, CAPRIN2, CAPS2, CARD8, CARF, CARS2, CASC3, CASP8, CASR, CATSPERB, CATSPERG, CBX5, CCAR1, CCDC102B, CCDC122, CCDC126, CCDC138, CCDC14, CCDC141, CCDC144NL, CCDC148,
CCDC179, CCDC191, CCDC197, CCDC25, CCDC28A, CCDC28A-AS1, CCDC3, CCDC59, CCDC77, CCDC80, CCDC83, CCDC88B, CCL23, CCN1, CCN2, CCN5, CCN6, CCNB2, CCNC, CCNL1, CCNY, CCR5, CCT2, CCT6B, CCT8,
CCZ1P1, CD101-AS1, CD163, CD180, CD19, CD274, CD36, CDADC1, CDC16, CDC25B, CDC25C, CDC26, CDC37L1, CDC37L1-DT, CDC42EP2, CDC42EP3, CDC42SE2, CDC45, CDC50A, CDC5L, CDC6, CDH1, CDH2, CDH26, CDH3,
CDK11A, CDK11B, CDK13, CDK19, CDKL1, CDKN2C, CDKN3, CDS1, CDV3, CDYL2, CEBPB, CEBPZ, CENATAC, CENPC, CENPCP1, CENPE, CENPK, CENPL, CENPQ, CENPV, CENPW, CEP120, CEP128, CEP164, CEP170,
CEP57L1, CEP63, CEP72, CEP78, CEP95, CETN3, CETN3-AS1, CFAP161, CFAP54, CFAP61, CFAP69, CHAC1, CHAF1A, CHAMP1, CHD1L, CHD2, CHD7, CHD8, CHD9, CHEK1, CHEK2, CHI3L1, CHIC1, CHID1, CHKA,
CHLSN, CHMP1B, CHMP4C, CHMP5, CHMP7, CHORDC1, CHPF2, CHRNA7, CHST11, CHST14, CHST15, CHTF8, CHTOP, CHUK, CIART, CIDECP1, CILK1, CIMIP2B, CIRBP, CIRSR, CISD1, CISD2, CIT, CITED2, CKAP4,
CKAP5, CKS1B, CKS2, CLASP1, CLASP2, CLCN3, CLDN11, CLDN14, CLHC1, CLINT1, CLIP2, CLIP4, CLMN, CLN3, CLN8, CLNS1A, CLPTM1, CLSPN-AS1, CMIP, CMPK2, CMYA5, CNBP, CNDP2, CNEP1R1, CNIH1,
CNN3, CNNM4, CNOT1, CNOT12, CNOT2, CNOT6, CNTD1, COA1, COA3, COASY, COBLL1, COG2, COG5, COIL, COL19A1, COL4A2-AS1, COL4A3, COL6A2, COLEC11, COMMD1, COMMD2, COMMD4, COMMD9, COMT, COPS5P2,
COPS8, COPS8-DT, COQ2, COQ5, CORO1C, CORO2B, COSMOC, COX10-DT, COX15, COX16, COX17, COX20, COX4I1, COX6B1, COX6C, COX6CP15, COX7A2, COX7C, CPAP, CPB1, CPE, CPED1, CPNE1, CPNE8, CPOX,
CPSF7, CPVL, CRACD, CRCP, CRCT1, CREB1, CREB5, CREBZF, CREG2, CREM, CRLF3, CRLS1, CRNKL1, CRTC1, CRYBA1, CRYBB2P1, CRYGS, CRYZ, CSK, CSKMT, CSMD2, CSNK1G1, CSNK1G3, CSRNP2, CSRP3,
CST3, CSTF2, CSTF3, CSTF3-DT, CTBP2, CTH, CTHRC1, CTNNB1, CTNNBIP1, CTNND1, CTR9, CTSL, CTSV, CTU1, CUL3, CUL4A, CUTC, CUX1, CWC25, CWC27, CWF19L2, CXXC1, CXXC4, CYB5R4, CYB5R5,
CYP3A7, CYP4F22, CYP4F26P, CYRIB, CYSRT1, DAB1, DAB2, DALRD3, DAP3, DARS2, DAW1, DBN1, DBNL, DBT, DCAF16, DCAF17, DCAF8, DCBLD2, DCDC1, DCLK1, DCLK2, DCPH1, DCTN1, DCTN4, DCTN5,
DCUN1D4, DCUN1D5, DDAH1, DDHD2, DDIAS, DDX1, DDX11, DDX11-AS1, DDX17, DDX18, DDX19B, DDX24, DDX25, DDX27, DDX31, DDX39B, DDX39B-AS1, DDX3Y, DDX43, DDX46, DDX47, DDX5, DDX52, DDX60L, DEAF1,
DEMA1, DENND1B, DENND5B-AS1, DEPDC5, DERL2, DET1, DEXI, DGKB, DGKD, DGUOK, DHODH, DHRS11, DHRS2, DHRS7, DHRS9, DHX16, DHX30, DHX35, DHX36, DIAPH1, DIAPH1-AS1, DIDO1, DIS3, DIS3L2, DLEU1-AS1,
DLG1, DLGAP1-AS6, DLGAP2, DLX1, DMAC2, DMAC2L, DMTF1, DMTF1-AS1, DMXL1, DMXL2, DNA2, DNAAF5, DNAAF8, DNAH10, DNAH11, DNAH14, DNAH2, DNAH7, DNAI7, DNAJA2, DNAJA2-DT, DNAJB4, DNAJB9, DNAJC1, DNAJC10,
DNAJC12, DNAJC18, DNAJC2, DNAJC24, DNAJC3, DNAJC3-DT, DNAJC9-AS1, DNAL1, DNPEP, DNPEP-AS1, DNTTIP2, DOCK9, DOK4, DPH1, DPP3, DPP9, DPY30, DRC8, DRC9, DRG2, DSCC1, DSEL, DSP, DST, DTL,
DTNA, DTWD2, DUBR, DUSP14, DUSP16, DUSP18, DUSP19, DUXB, DYDC1, DYM, DYNC1I1, DYNC1I2, DYNLRB2, DYNLT2B, DYRK1A, DYRK2, E2F5, EBAG9, ECD, ECI2-DT, ECPAS, ECT2, EDN1, EEA1, EED,
EEF1A1, EEF1AKMT2, EEF1B2, EEF1D, EEF1E1, EEF2, EFCAB14, EFCAB5, EFCAB7, EFHC1, EFNB1, EFTUD2, EHD3, EID1, EIF1, EIF2AK1, EIF2AK3, EIF2AK3-DT, EIF2B4, EIF2B5, EIF2S3, EIF2S3P1, EIF3A, EIF3E, EIF3EP4,
EIF3F, EIF3G, EIF3H, EIF3L, EIF3M, EIF4A1, EIF4A2, EIF4B, EIF4E, EIF4E2, EIF4H, EIF5, EIF5B, ELK4, ELMO1, ELMOD2, ELN, ELP3, ELP4, EMC2, EMC8, EMG1, EMG1-1, EML5, EMP1,
EMP3, EMSY, EMSY-DT, ENKUR, ENO1, ENO1-AS1, ENOX2, ENPP3, ENSG00000100101, ENSG00000108442, ENSG00000115239, ENSG00000116957, ENSG00000120341, ENSG00000120709, ENSG00000124224, ENSG00000130703, ENSG00000133961, ENSG00000149557, ENSG00000156273, ENSG00000158169, ENSG00000159216, ENSG00000159239, ENSG00000170919, ENSG00000176183, ENSG00000178130,
ENSG00000179342, ENSG00000182621, ENSG00000185641, ENSG00000186448, ENSG00000187172, ENSG00000188985, ENSG00000196295, ENSG00000197099, ENSG00000197182, ENSG00000197536, ENSG00000198738, ENSG00000199319, ENSG00000200084, ENSG00000200091, ENSG00000201308, ENSG00000204253, ENSG00000205464, ENSG00000206120, ENSG00000206417, ENSG00000211829, ENSG00000212127, ENSG00000212978, ENSG00000213204, ENSG00000214145, ENSG00000214269,
ENSG00000214549, ENSG00000214560, ENSG00000214578, ENSG00000214821, ENSG00000215049, ENSG00000215146, ENSG00000215154, ENSG00000215177, ENSG00000215237, ENSG00000215418, ENSG00000215812, ENSG00000216676, ENSG00000216721, ENSG00000217027, ENSG00000217801, ENSG00000217897, ENSG00000218175, ENSG00000218596, ENSG00000219329, ENSG00000219368, ENSG00000219529, ENSG00000220848, ENSG00000220924, ENSG00000221406, ENSG00000223117,
ENSG00000223539, ENSG00000223646, ENSG00000223967, ENSG00000224032, ENSG00000224071, ENSG00000224082, ENSG00000224092, ENSG00000224094, ENSG00000224505, ENSG00000224616, ENSG00000225118, ENSG00000225511, ENSG00000225530, ENSG00000225681, ENSG00000225727, ENSG00000225839, ENSG00000225850, ENSG00000226043, ENSG00000226068, ENSG00000226273, ENSG00000226314, ENSG00000226822, ENSG00000226825, ENSG00000226843, ENSG00000226864,
ENSG00000226981, ENSG00000227004, ENSG00000227009, ENSG00000227014, ENSG00000227133, ENSG00000227492, ENSG00000227540, ENSG00000227775, ENSG00000227946, ENSG00000228007, ENSG00000228074, ENSG00000228274, ENSG00000228323, ENSG00000228327, ENSG00000228340, ENSG00000228512, ENSG00000228624, ENSG00000228703, ENSG00000228807, ENSG00000228823, ENSG00000228848, ENSG00000229023, ENSG00000229107, ENSG00000229112, ENSG00000229204,
ENSG00000229436, ENSG00000229567, ENSG00000229666, ENSG00000229751, ENSG00000229815, ENSG00000229917, ENSG00000229947, ENSG00000229988, ENSG00000230294, ENSG00000230482, ENSG00000230530, ENSG00000230570, ENSG00000230886, ENSG00000230993, ENSG00000231154, ENSG00000231169, ENSG00000231293, ENSG00000231304, ENSG00000231802, ENSG00000232104, ENSG00000232407, ENSG00000232633, ENSG00000232788, ENSG00000232896, ENSG00000233018,
ENSG00000233098, ENSG00000233509, ENSG00000233723, ENSG00000233778, ENSG00000233797, ENSG00000233877, ENSG00000233891, ENSG00000233974, ENSG00000234115, ENSG00000234168, ENSG00000234406, ENSG00000234421, ENSG00000234445, ENSG00000234460, ENSG00000234509, ENSG00000234644, ENSG00000234717, ENSG00000234758, ENSG00000234816, ENSG00000234896, ENSG00000234961, ENSG00000235036, ENSG00000235108, ENSG00000235159, ENSG00000235454,
ENSG00000235763, ENSG00000236121, ENSG00000236269, ENSG00000236888, ENSG00000236890, ENSG00000237298, ENSG00000237329, ENSG00000237494, ENSG00000237704, ENSG00000237753, ENSG00000237758, ENSG00000237945, ENSG00000237953, ENSG00000237978, ENSG00000238220, ENSG00000238268, ENSG00000238755, ENSG00000239218, ENSG00000239227, ENSG00000239254, ENSG00000239804, ENSG00000239969, ENSG00000240036, ENSG00000240463, ENSG00000241721,
ENSG00000241738, ENSG00000242034, ENSG00000242073, ENSG00000242142, ENSG00000242242, ENSG00000242366, ENSG00000242537, ENSG00000242759, ENSG00000242915, ENSG00000242925, ENSG00000243023, ENSG00000243680, ENSG00000243744, ENSG00000244062, ENSG00000244119, ENSG00000244245, ENSG00000244657, ENSG00000244879, ENSG00000245322, ENSG00000245750, ENSG00000245904, ENSG00000245910, ENSG00000245958, ENSG00000246250, ENSG00000246263,
ENSG00000246334, ENSG00000247311, ENSG00000248374, ENSG00000248375, ENSG00000248626, ENSG00000248676, ENSG00000249085, ENSG00000249332, ENSG00000249345, ENSG00000249551, ENSG00000249786, ENSG00000249986, ENSG00000250162, ENSG00000250362, ENSG00000250529, ENSG00000250815, ENSG00000250938, ENSG00000251003, ENSG00000251078, ENSG00000251334, ENSG00000251485, ENSG00000251549, ENSG00000251661, ENSG00000251735, ENSG00000252408,
ENSG00000253216, ENSG00000253320, ENSG00000253384, ENSG00000253422, ENSG00000253603, ENSG00000254309, ENSG00000254536, ENSG00000254678, ENSG00000254780, ENSG00000254929, ENSG00000254979, ENSG00000254992, ENSG00000255155, ENSG00000255254, ENSG00000255308, ENSG00000255432, ENSG00000255835, ENSG00000255966, ENSG00000256083, ENSG00000256206, ENSG00000256221, ENSG00000256393, ENSG00000256407, ENSG00000256540, ENSG00000256566,
ENSG00000256591, ENSG00000256594, ENSG00000256966, ENSG00000256984, ENSG00000257052, ENSG00000257078, ENSG00000257135, ENSG00000257137, ENSG00000257155, ENSG00000257433, ENSG00000257489, ENSG00000257668, ENSG00000257839, ENSG00000257896, ENSG00000258012, ENSG00000258017, ENSG00000258101, ENSG00000258256, ENSG00000258325, ENSG00000258446, ENSG00000258457, ENSG00000258465, ENSG00000258503, ENSG00000258542, ENSG00000258592,
ENSG00000258599, ENSG00000258677, ENSG00000258690, ENSG00000258737, ENSG00000258863, ENSG00000258895, ENSG00000258924, ENSG00000258956, ENSG00000258957, ENSG00000259064, ENSG00000259132, ENSG00000259242, ENSG00000259269, ENSG00000259370, ENSG00000259372, ENSG00000259521, ENSG00000259522, ENSG00000259786, ENSG00000259788, ENSG00000259827, ENSG00000259867, ENSG00000260000, ENSG00000260093, ENSG00000260404, ENSG00000260519,
ENSG00000260571, ENSG00000260572, ENSG00000260685, ENSG00000260735, ENSG00000260742, ENSG00000260766, ENSG00000260851, ENSG00000261242, ENSG00000261423, ENSG00000261485, ENSG00000261832, ENSG00000261886, ENSG00000262518, ENSG00000262633, ENSG00000262879, ENSG00000263293, ENSG00000263368, ENSG00000263370, ENSG00000263405, ENSG00000263809, ENSG00000264538, ENSG00000264772, ENSG00000265614, ENSG00000266251, ENSG00000266907,
ENSG00000266984, ENSG00000266997, ENSG00000267140, ENSG00000267188, ENSG00000267375, ENSG00000267456, ENSG00000268107, ENSG00000268401, ENSG00000268685, ENSG00000269749, ENSG00000270069, ENSG00000270136, ENSG00000270200, ENSG00000270332, ENSG00000270354, ENSG00000270441, ENSG00000270518, ENSG00000270673, ENSG00000270679, ENSG00000270712, ENSG00000270739, ENSG00000270876, ENSG00000270897, ENSG00000270996, ENSG00000271114,
ENSG00000271335, ENSG00000271357, ENSG00000271482, ENSG00000271500, ENSG00000271538, ENSG00000271581, ENSG00000271680, ENSG00000271853, ENSG00000271880, ENSG00000271980, ENSG00000272146, ENSG00000272192, ENSG00000272195, ENSG00000272269, ENSG00000272384, ENSG00000272438, ENSG00000272562, ENSG00000272660, ENSG00000272677, ENSG00000272741, ENSG00000272888, ENSG00000273341, ENSG00000273472, ENSG00000273734, ENSG00000274269,
ENSG00000274310, ENSG00000274430, ENSG00000274760, ENSG00000275294, ENSG00000275674, ENSG00000275945, ENSG00000276019, ENSG00000276302, ENSG00000276673, ENSG00000276784, ENSG00000277108, ENSG00000277479, ENSG00000277715, ENSG00000277907, ENSG00000278050, ENSG00000278102, ENSG00000278144, ENSG00000278484, ENSG00000278953, ENSG00000278971, ENSG00000278982, ENSG00000279114, ENSG00000279140, ENSG00000279164, ENSG00000279364,
ENSG00000279579, ENSG00000279602, ENSG00000279707, ENSG00000279719, ENSG00000279814, ENSG00000279865, ENSG00000279962, ENSG00000280103, ENSG00000280106, ENSG00000280128, ENSG00000280129, ENSG00000280295, ENSG00000280329, ENSG00000280367, ENSG00000280399, ENSG00000280550, ENSG00000280607, ENSG00000280987, ENSG00000281010, ENSG00000281311, ENSG00000281332, ENSG00000282501, ENSG00000282870, ENSG00000282995, ENSG00000283084,
ENSG00000283186, ENSG00000283196, ENSG00000283421, ENSG00000283512, ENSG00000283619, ENSG00000283659, ENTPD1-AS1, ENTR1, EP300, EPB41L2, EPB41L3, EPB41L5, EPCIP-AS1, EPHA2, EPHB1, EPM2A, EPOP, EPPIN, EPPIN-WFDC6, EPS15L1, EPS8, EPS8L2, ERAP1, ERBB2, ERCC8,
ERF, ERI1, ERICH6-AS1, ERLEC1, ERO1A, ESF1, ESM1, ESRRB, ESYT1, ETF1, ETFRF1, ETNPPL, ETS1, ETS2, EXD2, EXOC4, EXOC7, EXOG, EXOSC10, EXOSC3, EXOSC5, EYA4, F3, FADS2, FAF1,
FAH, FAHD1, FAM107B, FAM110B, FAM111A-DT, FAM114A1, FAM114A2, FAM117A, FAM120A, FAM124B, FAM133GP, FAM13C, FAM149B1, FAM151B, FAM162A, FAM168A, FAM174A, FAM174A-DT, FAM177B, FAM222B, FAM228B, FAM229B, FAM3C, FAM43A, FAM43B,
FANCA, FANCD2, FANCL, FANCM, FANK1, FARP2, FASTKD1, FASTKD3, FBXL12, FBXL17, FBXL5, FBXO22, FBXO28, FBXO31, FBXO36, FCF1, FCGR2A, FCGR3A, FCHSD1, FCRL1, FDFT1, FEM1B, FEN1, FER, FERMT2,
FERRY3, FETUB, FEZ2, FFAR2, FGF12, FGF14-IT1, FGFR1OP2, FH, FHDC1, FHL1P1, FHL2, FILIP1, FIZ1, FKBP14, FKBP15, FKBP3, FKBP7, FKBP8, FLJ46284, FLNA, FLOT1, FLYWCH1, FMN2, FMNL3, FMO1,
FNBP4, FNDC3B, FO704657.1, FOS, FOSL1, FOSL2, FOXA3, FOXD1, FOXJ3, FOXK1, FOXO1, FOXP1, FOXP4, FRA10AC1, FRG1CP, FRG1HP, FRG1JP, FRMD4A, FRMD6, FRMD8, FRMPD1, FRS2, FRY, FSIP1, FST,
FTCD, FTL, FTO, FUBP1, FUS, FXR1, FYN, FYRD1, FYTTD1, FZD1, FZD6, FZR1, G6PC3, GABBR1, GABPB1, GABRE, GADD45A, GADD45B, GAK, GALK2, GALNT16, GAN, GAPDH, GAPVD1, GARS1,
GAS5, GATAD1, GATAD2B, GATB, GATC, GATM, GC, GCC1, GCFC2, GCLC, GCLM, GCNT2, GDF15, GEMIN2, GEMIN6, GEMIN8, GEN1, GFAP, GFM1, GFOD2, GFPT1, GGCTP1, GGCX, GHITM, GID8,
GIHCG, GINM1, GINS1, GIPC2, GIT2, GLB1L, GLIPR1, GLMN, GLRA1, GLRX, GLS, GLT8D2, GLUD1P3, GMEB2, GMPS, GNA15-DT, GNAI2, GNAL, GNG5, GNL2, GNL3, GNPDA1, GNPDA2, GNPTAB, GOLGA2P11,
GOLGA8A, GOLGA8B, GOLIM4, GOLM2, GON4L, GOSR1, GOSR2, GPA33, GPATCH11, GPATCH2, GPATCH3, GPATCH4, GPBP1, GPBP1L1, GPCPD1, GPHN, GPR156, GPR160, GPR161, GPR33, GPR87, GPX1, GREB1, GRIA2, GRID2,
GRIN2A, GRIP1, GRK3, GRSF1, GRWD1, GSAP, GSDMB, GSE1, GSK3B-DT, GSPT1, GSR, GSTA4, GSTCD, GSTO1, GSTO2, GTF2A1, GTF2B, GTF2E2, GTF2F2, GTF2H1, GTF2H5, GTF2IP12, GTF3A, GTF3C3, GTF3C4,
GTF3C6, GTPBP1, GTPBP8, GUCY2D, GZF1, H1-10, H1-2, H1-4, H2AC13, H2AC20, H2AC25, H2AC4, H2AJ, H2AX, H2AZ1, H2BC13, H2BC15, H2BC21, H2BC26, H2BC3, H2BC5, H2BC7, H3-3A, H3-3B, H3C1,
H4C16, H4C2, H4C3, H4C5, HAGH, HAGLR, HAL, HAND2-AS1, HAPSTR1, HAUS8P1, HAVCR1, HBE1, HBG2, HBP1, HBS1L, HCFC1, HCG20, HCLS1, HDAC2, HDAC4, HDAC4-AS1, HDDC2, HDIP1, HDLBP, HEATR5A,
HEATR5A-DT, HEATR5B, HECTD1, HECTD2, HECTD4, HECW2, HELB, HELLS, HELQ, HERC1, HERC4, HERC5, HERPUD1, HES1, HEXIM2, HFM1, HGD, HHAT, HIF1A, HIF1AN, HINFP, HINT1, HINT3, HIPK3, HIST1H3B,
HIST1H3C, HLA-B, HLA-H, HLCS-AS1, HLMR1, HM13, HMBS, HMGA1, HMGB1, HMGB2, HMGCS2, HMGN1P15, HMGN1P17, HMGN1P8, HMGN4, HMGXB4, HNRNPA0, HNRNPA1, HNRNPA3, HNRNPC, HNRNPD, HNRNPDL, HNRNPH1, HNRNPH3, HNRNPK,
HNRNPLL, HNRNPM, HOMER1, HORMAD1, HP1BP3, HPS5, HS2ST1, HSCB, HSD11B1L, HSD17B11, HSD17B14, HSD52, HSP90AB1, HSP90B1, HSPA1A, HSPA1B, HSPA1L, HSPA4L, HSPA5, HSPA5-DT, HSPBAP1, HSPE1P22, HTATSF1, HTR5A, HUS1,
HVCN1, HYCC1, HYI, HYI-AS1, HYOU1, IAPP, IARS1, ICA1L, ICE2, ICMT, ID2, ID2-AS1, IDH3A, IER2, IER3, IER5, IER5L, IFI16, IFI6, IFITM3, IFNA14, IFT122, IFT38, IFT70B, IFT74,
IFT80, IGF1R, IGF2BP2, IGHMBP2, IGLV1-44, IGLV1-47, IGSF5, IKBKB, IKBKB-DT, IKZF4, IL13, IL1B, IL24, IL31RA, IL4, IL4R, IL5, IL6R-AS1, ILDR1, ILF2, ILF3, ILF3-DT, ILK, IMMP1L, IMMT

Factor: ERCC2 (ERCC excision repair 2, TFIIH core complex helicase subunit)
